Organism: Homo sapiens
Source: Gene Ontology annotations
Aspect: cellular component
Evidence codes: IBA biological aspect of ancestor; IDA direct assay; IPI physical interaction

Genes annotated directly (4):
- ASXL1 (ASXL transcriptional regulator 1): part of, IDA PMID:20436459; IPI PMID:20436459; IBA
- ASXL2 (ASXL transcriptional regulator 2): part of, IBA
- ASXL3 (ASXL transcriptional regulator 3): part of, IBA
- BAP1 (BRCA1 associated deubiquitinase 1): part of, IDA PMID:20436459; IPI PMID:20436459; IDA PMID:25451922

GO term: PR-DUB complex
A multimeric protein complex that removes monoubiquitin from histone H2A. In Drosophila and mammals, the core of the complex is composed of Calypso/BAP1 and Asx/ASXL1, respectively.
Identifier: GO:0035517
Synonyms: Polycomb repressive deubiquitinase complex
Parent terms: is a PcG protein complex
